Prostate_Yu07_87genes
Homo sapiens, GeneSigDB

Table S2. The 87 ?Polycomb Repression Signature? genes. The Down-regulated expression of these genes is associated with poor clinical outcome (Figure 2).

Tissue: Prostate
Study organism: Human
Platform: Agilent Array (custom)
Source paper: PMID 18006806, TableS21

Genes (84):
ACKR1, ACTC1, ADAMTS3, ALDH1A2, AOC1, ARHGAP20, ARMCX1, BDNF, BMPER, CACNB2, CAMK1G, CCDC181, CD40, CHI3L1, CLIC5, COLEC12, CPA6, CPAMD8, CSMD3, CTSC, CTSG, CXCL12, CYB5R2, CYP2E1, CYRIA,
DKK2, DNAJB4, DOK5, DPP4, EDNRA, EGFLAM, EPHB6, FEV, FGF13, FST, GNAL, HFE, HHIP, HPSE2, ITGAL, ITGB2, ITGB8, KLF8, KRT17, LAMP5, LMOD1, LYNX1, MEOX2, MKX, MMEL1,
MPPED2, MYH11, MYH7, MYL4, MYO6, MYOM2, MYRIP, NCKAP1L, NR4A3, OSMR, PAGE4, PCDHB5, PENK, PMP22, PRKG1, PTGER3, RLN1, SATB2, SLC1A1, SLC40A1, SLFN11, SNCA, SOCS2, SP8, SRPX,
TAC1, TGFB1, TNC, TNFRSF19, TRPS1, WDR18, WNT16, WNT2, WWTR1
